MP_INCREASED_CIRCULATING_ADRENALINE_LEVEL
Mus musculus, MSigDB 2026.2.Mm, Mammalian Phenotype Ontology

greater than the normal concentration in the blood of a catecholamine hormone that stimulates the adrenergic receptors and that causes systemic vasoconstriction and gastrointestinal relaxation, stimulates the heart, and dilates bronchi and cerebral vessels

Exact source: MP:0005662

Members (9):
- Vav2 (vav guanine nucleotide exchange factor 2)
- Nppa (natriuretic peptide type A)
- Vgf (VGF nerve growth factor inducible)
- Fto (FTO alpha-ketoglutarate dependent dioxygenase)
- Vav3 (vav guanine nucleotide exchange factor 3)
- Acvrl1 (activin A receptor, type II-like 1)
- Slc6a2 (solute carrier family 6 (neurotransmitter transporter, noradrenalin), member 2)
- Chga (chromogranin A)
- Cacna1c (calcium channel, voltage-dependent, L type, alpha 1C subunit)
